Set: merlin
Organism: Homo sapiens
Source: Harmonizome dataset GeneRIF Biological Term Annotations
Set type: biological term
Association: gene-biological term associations from literature-supported statements describing functions of genes
Measurement: association by literature curation

Genes (36):
- RAF1 (Raf-1 proto-oncogene, serine/threonine kinase)
- GTPBP4 (GTP binding protein 4)
- CD44 (CD44 molecule (IN blood group))
- CDKN1A (cyclin dependent kinase inhibitor 1A)
- SPP1 (secreted phosphoprotein 1)
- DDB1 (damage specific DNA binding protein 1)
- MAP3K11 (mitogen-activated protein kinase kinase kinase 11)
- FAS (Fas cell surface death receptor)
- CUL4A (cullin 4A)
- EZR (ezrin)
- ILK (integrin linked kinase)
- PPP1R14A (protein phosphatase 1 regulatory inhibitor subunit 14A)
- NF1 (neurofibromin 1)
- RAC1 (Rac family small GTPase 1)
- MED28 (mediator complex subunit 28)
- NF2 (NF2, moesin-ezrin-radixin like (MERLIN) tumor suppressor)
- YAP1 (Yes1 associated transcriptional regulator)
- KIF5B (kinesin family member 5B)
- NOP53 (NOP53 ribosome biogenesis factor)
- NHERF1 (NHERF family PDZ scaffold protein 1)
- KIT (KIT proto-oncogene, receptor tyrosine kinase)
- PTK2 (protein tyrosine kinase 2)
- CCNB1IP1 (cyclin B1 interacting protein 1)
- DCC (DCC netrin 1 receptor)
- AKT1 (AKT serine/threonine kinase 1)
- PRKAR1A (protein kinase cAMP-dependent type I regulatory subunit alpha)
- DCAF1 (DDB1 and CUL4 associated factor 1)
- PRKACA (protein kinase cAMP-activated catalytic subunit alpha)
- RBX1 (ring-box 1)
- BRAF (B-Raf proto-oncogene, serine/threonine kinase)
- HGS (hepatocyte growth factor-regulated tyrosine kinase substrate)
- TARBP2 (TARBP2 subunit of RISC loading complex)
- RALGDS (ral guanine nucleotide dissociation stimulator)
- WASL (WASP like actin nucleation promoting factor)
- SEMA3F (semaphorin 3F)
- SGSM3 (small G protein signaling modulator 3)
